Set: 6-chloro-2,3,4,9-tetrahydro-1H-carbazole-1-carboxamide
Species: Homo sapiens
Database: Harmonizome dataset CTD Gene-Chemical Interactions
Link: http://ctdbase.org/detail.go?type=chem&acc=C550547
Set type: chemical
Association: gene-chemical associations by manual literature curation
Measurement: association by literature curation

Genes (20):
BAX BBC3 CASP1 CASP3 CASP7 FOXO3 GHRL HAVCR1 IL1B INS MMP1 MMP3 NAMPT PARP1 SDHA SIRT1 SIRT2 SOD2 STAT3 TP53
